Organism: Canis lupus familiaris
Source: Gene Ontology annotations
Aspect: molecular function
Evidence codes: IEA electronic annotation

Genes annotated directly: enables, IEA (7):
- IGF1R
- INSR
- INSRR
- NUCLEOLIN (nucleolin multifunctional protein)
- PRKCD (protein kinase C delta)
- PRKCZ (protein kinase C zeta)
- ZNF592 (zinc finger protein 592)

GO term: insulin receptor substrate binding
Binding to an insulin receptor substrate (IRS) protein, an adaptor protein that bind to the transphosphorylated insulin and insulin-like growth factor receptors, are themselves phosphorylated and in turn recruit SH2 domain-containing signaling molecules to form a productive signaling complex.
Identifier: GO:0043560
Synonyms: insulin receptor substrate [protein] binding; IRS [protein] binding; IRS binding
Parent terms: is a protein binding
